# abnormal extraembryonic mesoderm development

Organism: Mus musculus
Source: Mouse Genome Informatics, Mammalian Phenotype annotations of single-gene genotypes

malformation of the mesoderm of the extraembryonic tissue that is involved in forming the amnion, chorion, yolk sac, and body stalk

Genes whose perturbation gives this phenotype (14):
- Itga5 (integrin alpha 5 (fibronectin receptor alpha)): Itga5<tm1Hyn>/Itga5<tm1Hyn> PMID:7508365
- Htt (huntingtin): Htt<tm1Mem>/Htt<tm1Mem> PMID:7618107
- F3 (coagulation factor III, tissue factor): F3<tm1Fct>/F3<tm1Fct> PMID:24879059
- Zfp568 (zinc finger protein 568): Zfp568<chato>/Zfp568<chato> PMID:21094155
- Wasl (WASP like actin nucleation promoting factor): Wasl<tm1.1Cgn>/Wasl<tm1.1Cgn> PMID:11559594
- Nodal (nodal growth differentiation factor): Nodal<TgR(MPSVNeo)413.dRob>/Nodal<TgR(MPSVNeo)413.dRob> PMID:7924997
- Foxf1 (forkhead box F1): Foxf1<tm1Pca>/Foxf1<tm1Pca> PMID:11124112
- Tln1 (talin 1): Tln1<tm1Crit>/Tln1<tm1Crit> PMID:11084655
- Bmp4 (bone morphogenetic protein 4): Bmp4<tm1Blh>/Bmp4<tm1Blh> PMID:7657163
- Kdr (kinase insert domain protein receptor): Kdr<tm1Jrt>/Kdr<tm1.1Msh> PMID:15644447; Kdr<tm1Jrt>/Kdr<tm1Jrt> PMID:15644447
- Rbm14 (RNA binding motif protein 14): Rbm14<em1Wli>/Rbm14<em1Wli> PMID:31794640
- Ctdnep1 (CTD nuclear envelope phosphatase 1): Ctdnep1<tm1Ryn>/Ctdnep1<tm1Ryn> PMID:23469192; Ctdnep1<tm2Ryn>/Ctdnep1<tm2Ryn> PMID:23469192
- Sumo2 (small ubiquitin-like modifier 2): Sumo2<tm1Weiy>/Sumo2<tm1Weiy> PMID:24891386
- Ugdh (UDP-glucose dehydrogenase): Ugdh<lzme>/Ugdh<lzme> PMID:14505572

Identifier: MP:0006323
Synonyms: abnormal primary mesoderm formation
Parent terms: is a abnormal extraembryonic tissue physiology
